Organism: Homo sapiens
Source: Harmonizome dataset CCLE Cell Line Gene CNV Profiles
Set type: cell line
Association: gene-cell line associations by copy number variation of gene across cell lines
Measurement: copy number variation by microarray

High copy number (50):
- ARHGAP6 (Rho GTPase activating protein 6)
- UPK3B (uroplakin 3B)
- BOK (BCL2 family apoptosis regulator BOK)
- DDX11L10 (DEAD/H-box helicase 11 like 10 (pseudogene))
- CACNG1 (calcium voltage-gated channel auxiliary subunit gamma 1)
- DAZ1 (deleted in azoospermia 1)
- CCND2 (cyclin D2)
- CAMTA1 (calmodulin binding transcription activator 1)
- PRSS46P (serine protease 46, pseudogene)
- RPS4Y2 (ribosomal protein S4 Y-linked 2)
- TTTY10 (testis expressed transcript, Y-linked 10)
- EIF1AY (eukaryotic translation initiation factor 1A Y-linked)
- RBMY2FP (RNA binding motif protein Y-linked family 2 member F, pseudogene)
- TTTY5 (testis expressed transcript, Y-linked 5)
- RBMY2EP (RNA binding motif protein Y-linked family 2 member E, pseudogene)
- TTTY13 (testis expressed transcript, Y-linked 13)
- LINC01106 (long independently transcribed non-coding RNA 1106)
- DAZ2 (deleted in azoospermia 2)
- KDM5D (lysine demethylase 5D)
- TXLNGY (taxilin gamma Y-linked (pseudogene))
- BCORP1 (BCL6 corepressor pseudogene 1)
- TTTY14 (testis expressed transcript, Y-linked 14)
- BOK-AS1 (BOK antisense RNA 1)
- UTY (ubiquitously transcribed tetratricopeptide repeat containing, Y-linked)
- USP9Y (ubiquitin specific peptidase 9 Y-linked)
- DDX3Y (DEAD-box helicase 3 Y-linked)
- GYG2P1 (glycogenin 2 pseudogene 1)
- TSPY1 (testis specific protein Y-linked 1)
- TSPY8 (testis specific protein Y-linked 8)
- FAM197Y5 (family with sequence similarity 197 Y-linked member 5)
- FAM197Y2 (family with sequence similarity 197 Y-linked member 2)
- TSPY4 (testis specific protein Y-linked 4)
- TSPY3 (testis specific protein Y-linked 3)
- TMSB4Y (thymosin beta 4 Y-linked)
- LRBA (LPS responsive beige-like anchor protein)
- NLGN4Y-AS1 (NLGN4Y antisense RNA 1)
- NLGN4Y (neuroligin 4 Y-linked)
- TTTY20 (testis expressed transcript, Y-linked 20)
- TTTY15 (testis expressed transcript, Y-linked 15)
- PRKY (protein kinase Y-linked (pseudogene))
- AMELY (amelogenin Y-linked)
- TBL1Y (transducin beta like 1 Y-linked)
- RBMY1A3P (RNA binding motif protein Y-linked family 1 member A3, pseudogene)
- TTTY16 (testis expressed transcript, Y-linked 16)
- TTTY12 (testis expressed transcript, Y-linked 12)
- TTTY18 (testis expressed transcript, Y-linked 18)
- TTTY11 (testis expressed transcript, Y-linked 11)
- RBMY3AP (RNA binding motif protein Y-linked family 3 member A, pseudogene)
- TTTY19 (testis expressed transcript, Y-linked 19)
- PCDH11Y (protocadherin 11 Y-linked)

Low copy number (240):
SUCLG2, GLRA2, DUX4L4, DAAM1, FRG2, MAP4K5, HIF1A-AS2, EIF5AL1, ATL1, IP6K3, SNAPC1, CHERP, FRY, SAV1, CTSO, SMIM7, LOC389247, ING2, CLDN22, CLDN24, WWC2, WWC2-AS2, CIBAR1P2, CDKN2AIP, FRG1,
AGA, CFAP97, TRAPPC11, RWDD4, OR2T27, LOC728175, LRP2BP, ANKRD37, SLC25A4, CCDC110, UFSP2, CFAP96, SNX25, TMEM38A, KIR3DL1, LOC100294145, HIF1A, PDLIM3, HSP90AA4P, SLC35E1, LOC728554, GRIK2, STOX2, MGC45800, MIR1305,
LSM8, FLJ38576, CYP4V2, KLKB1, TLR3, BNC2, NEIL3, ZFP42, MTNR1A, TRIML2, HELT, F11, F11-AS1, WASHC2C, AGAP4, DCTD, LOC339975, TRIML1, DPY19L2P1, BTF3, UTP15, ANKRA2, FOXD1, TMEM174, CNTN3,
RMND5A, RNF103-CHMP3, GCNT4, ENC1, HEXB, IRF2, GALNTL6, TBC1D3H, TMEM171, MIR4804, MIR4803, PMCHL2, ZCCHC9, CARTPT, ENPP6, NSA2, GFM2, MAP1B, TNPO1, PTCD2, MRPS27, FAM151B, LINC00910, DHFR, MTRNR2L2,
RPS23, SORBS2, ZBED3, CRHBP, SNORA47, AGGF1, S100Z, FAM169A, F2R, NCRUPAR, MCCC2, OTP, DMGDH, BHMT2, BHMT, MIR5003, POLK, HMGCR, POC5, F2RL2, CMYA5, TENT2, FCHO2, ANKRD34B, JMY,
LOC644936, SPZ1, ATP6AP1L, ADAMTS9, SCARNA18, MIR3977, WDR41, ACOT12, BDP1, ZFYVE16, MSH3, THBS4, TMEM167A, ZBED3-AS1, NFIB, TBCA, ABCE1, SCAMP1, RASGRF2, KGD4, CDK7, CCDC125, CENPH, CCNB1, TAF9,
MTX3, SLC30A5, F2RL1, CKMT2, OTUD4, ZNF366, HOMER1, MARVELD2, RAD17, XRCC4, LINC01098, ANKRD31, CKMT2-AS1, ANAPC10, LHFPL2, SMAD1, FAM157A, HAPLN1, NKAIN2, CD180, CERT1, CRSP8P, ST8SIA4, ARHGEF28, TTC23,
EPHA3, NBPF22P, SREK1IP1, SHISAL2B, LINC01095, LSM6, MIR583, LRRC28, NLN, EDIL3, CENPK, PPWD1, SNORD138, COX7C, CCNH, LOC100303749, TRAPPC13, TRIM23, POU4F2, AP3B1, RGS7BP, SSBP2, SDK1, PCSK1, DIMT1,
MIR4280, LINC01554, GPR150, RFESD, SPATA9, ARSK, RHOBTB3, GLRX, LOC100133050, SERINC5, HTR1A, TMEM161B-DT, SGTB, MIR548F3, NMU, KIF2A, LIX1, LOC642366, ISL1, FAM174A, RGMB-AS1, RGMB, MIR9-2, MIR9-2HG, ERAP1,
GAPT, PLK2, ERBIN, TTC29, SKIC3, LNPEP, LRRC70, LOC100289230, RIOK2, MIR3660, FAM81B, RNF180, TBC1D3C, PARP8, RASA1

Gene set: 786O
Human renal cell adenocarcinoma cell line, established from a 58 years old caucasian male. (BRENDA Tissue and Enzyme Source Ontology, BTO_0003781)
